Organism: Homo sapiens
Source: DSigDB
Evidence: PubChem bioassay activity

Targets (6):
- ALOX15 (arachidonate 15-lipoxygenase): Potency 3.9811 uM
- CYP1A2 (cytochrome P450 family 1 subfamily A member 2)
- CYP2C19 (cytochrome P450 family 2 subfamily C member 19): Potency 2.5119 uM
- CYP2C9 (cytochrome P450 family 2 subfamily C member 9): Potency 0.1 uM
- KCNH2 (potassium voltage-gated channel subfamily H member 2)
- PTGER2 (prostaglandin E receptor 2)

Compound: NSC172033
